# prostaglandin biosynthetic pathway

Organism: Rattus norvegicus
Source: Rat Genome Database Pathway Ontology annotations
Evidence codes: ISO sequence orthology; TAS traceable author statement

Those metabolic reactions involved in the synthesis of prostaglandins - a class of eicosanoid prostanoids with several members, exerting a range of important functions in the immune and cardiovascular systems.

Genes annotated directly (10):
- Prxl2b (peroxiredoxin like 2B): ISO PMID:18006499
- Akr1c3 (aldo-keto reductase family 1, member C3): TAS PMID:12432932
- Ptges2 (prostaglandin E synthase 2): ISO PMID:22679221; ISO PMID:23063076
- Cbr1 (carbonyl reductase 1): ISO PMID:12432932
- Ptges3 (prostaglandin E synthase 3): ISO PMID:22679221; ISO PMID:23063076
- Ptges (prostaglandin E synthase): ISO PMID:22679221; ISO PMID:23063076
- Ptgds (prostaglandin D2 synthase): ISO PMID:22679221; ISO PMID:23063076
- Akr1a1 (aldo-keto reductase family 1 member A1): ISO PMID:23747692
- Akr1b1 (aldo-keto reductase family 1 member B1): ISO PMID:23747692
- Hpgds (hematopoietic prostaglandin D synthase): ISO PMID:22679221; ISO PMID:23063076

Identifier: PW:0001532
Parent terms: is a prostaglandin metabolic pathway; is a prostanoid biosynthetic pathway
